ZNF778 (zinc finger protein 778)
Homo sapiens, ChEA3 tissue library, lymphatic

Content: genes co-expressed with the factor in samples of this tissue

Co-expressed genes (300):
TMEM231 TPTE2P2 SUGT1P3 RP11-113D6.10 RP11-495P10.10 AC008132.13 PDXDC2P DUSP19 HLA-L KIF27 ARHGEF38 LINC00674 RP11-119D9.4 DNAAF4 RP11-84A14.6 RP11-177B4.1 BRD3OS RP11-504P24.3 CCDC192 LRRC74BNL CSNK1G1 ZFP90 RPL23AP34 AC093642.5 SLC71A3P
FER1L5 RP11-574E24.3 ENPP7P4 VMA12 ZNF286B RP11-274B21.13 CREB1 SCAMP1 MISFA AGAP5 LINC00680 UBE2Q2P1 PDXDC1 NKAPP1 RP11-145E5.5 FBXO24 RP11-458D21.5 ERICH6 PARGP1 GTF2IP7 DCP1A AC213203.1 RNY4P13 SLC25A51 CCDC200
ORAI3 ZBTB45P1 CCDC150P1 DET1 RBBP4P2 SPTLC1P1 KCNJ13 ANKRD20A5P INSL6 SDHAP1 AC016582.2 RP1-37E16.12 RFX4 ARMH4 ERVMER34-1 TMEM191C RP11-295P9.13 BMS1P4 GPR79P RP4-614O4.11 RP11-141C7.2 AC004381.8 RP11-382B18.5 RP11-407P15.1 ZNF518A
STRIP1 RP11-50E11.2 PFN1P3 XX-FW81066F1.2 RP11-505K9.4 RP11-795F19.5 CCDC180 SLC30A5 RPL23AP53 C16orf82 BRI3BP MRPL35P3 CST13P ADRB3 SUGT1 GAPDHS PDPK1 ALX3 OR2C3 TUBA3E TRIM17 CD99P1 AF011889.5 ADAM7 RP11-402G3.3
ZNF969P SMURF2P1 PDZK1P1 PPP1R2P1 RP11-23J9.6 OR5BK1P CXorf51B CCDC196 LASP1NB SMIM10L2B CROCCP3 TMC3 NBPF1 AC000095.12 BMS1P2 PPP1R2 RP11-252A24.2 RP11-1223D19.1 ZBTB45 SLC68A1 MRPS31P4 RPL23AP87 PFN1P6 TRGV1 AC010547.9
TUBA3C RP5-937E21.8 RPS21P4 AC009120.3 CATSPERZ RP11-484L7.1 THUMPD3 RP11-6B6.3 DEFB109D CSPG4P11 TIMM23B ZC3H10 USP3 CTD-2666L21.1 HSFY2 RP11-55J15.2 AC010980.2 RP11-262H14.11 AC005779.2 TPTE MOCS3 PDPK2P RP11-690I21.3 RP11-128B16.5 RP11-402G3.5
LRRC8B ALG1L2 R3HDM2 H2BC1 RP11-27I1.4 HCG22 INHCAP TSSK1B PPP1R2B ATG9B CHRNB2 CASP8AP2 PFN1P4 ANKRD18CP GNRHR RP13-33H18.1 LRRC37BP1 RP11-453E17.3 ULK4P2 XXBAC-BPG32J3.20 RP11-23J9.7 TRPC5OS NUPR2 GLUD1P2 AC096579.13
HCG27 ST3GAL1P1 RP11-104G3.2 SERGEF GS1-259H13.13 KDM8 RP11-343C2.7 RCN1P2 CDIPTOSP POLR1HASP RP11-111F5.5 RP1-302G2.5 TPTEP1 ZNF718 REP15 CSPG4P10 SUGT1P1 WASHC2EP RP11-123K3.4 ADAM20P1 AC007875.2 RP13-210D15.9 RP3-511B24.5 DNM1P51 PKD1L3
GS1-124K5.8 VPS11 CERS6 ZNF19 DEFB109B ZNF761 ESRRAP2 CTD-2547E10.6 AP005242.1 RIOX1 TSTD3P INCA1 ABHD16A BMS1P7 PARG EAF1 RP11-403I13.9 LRRC7 RP11-403I13.4 ATE1OSP RNASE11 RP11-236F9.2 RP3-465N24.5 RP11-343C2.9 PSPC1P1
SYNJ2BP-COX16 RP11-369J21.13 MRPS31P5 RP11-249L12.1 EEF1DP2 RP11-69H7.2 FAM182B RP11-322N21.2 XX-CR54.1 JRK BMS1 HERC2P4 SPOPL RP1-172N19.1 SRP54-AS1 CTD-2313N18.7 IFT70B RP11-756A22.7 CSPG4P5 RP1-283E3.4 MBLAC1 BEND3P3 HEATR4 FBXW8 MATN1
RP11-43F13.1 RP11-303G3.6 RAB28P5 ST7 SEPTIN14P19 ZKSCAN2 SMIM2 RNF103 SEC22B AC092835.2 NR2E3 ENPP7P1 FUT4 OR7E47P ZNF765 HAPSTR1 LA16C-306E5.2 RP11-392E22.5 KIAA1614 TSSK2 MTERF1 FIGNL2 TDH RP11-885B4.2 PGBD4P3
NBPF5P RP11-73B2.6 TRIM26BP MIPEPP3 PRM2 RPL23AP1 RP11-611O2.3 AC068279.3 FAM236A FAM53C TAOK1 AC130709.1 GOLGA8M RP11-15H20.8 GS1-600G8.4 CCDC197 TRGV2 GCSHP3 RP11-307F22.2 RP11-697N18.3 CTB-161M19.2 STXBP4 RP11-894J14.5 ERCC4 IFT70A
